# Other disorders of arteries and arterioles

Organism: Homo sapiens
Source: Enrichr library PheWeb 2019
Set type: genes mapped to variants associated with a trait
Resource: http://pheweb.sph.umich.edu/

Genes (20):
- RYR2 (ryanodine receptor 2)
- INTS2 (integrator complex subunit 2)
- CTNND2 (catenin delta 2)
- LINC01549 (long independently transcribed non-coding RNA 1549)
- CD55 (CD55 molecule (Cromer blood group))
- NMUR2 (neuromedin U receptor 2)
- SLC7A7 (solute carrier family 7 member 7)
- CR1 (complement C3b/C4b receptor 1 (Knops blood group))
- CR2 (complement C3d receptor 2)
- COX7C (cytochrome c oxidase subunit 7C)
- CDH12 (cadherin 12)
- PCDH10 (protocadherin 10)
- TENM3 (teneurin transmembrane protein 3)
- MED13 (mediator complex subunit 13)
- OGFRL1 (opioid growth factor receptor like 1)
- TFEB (transcription factor EB)
- NRP2 (neuropilin 2)
- RP11-723G8.2
- MTCL1 (microtubule crosslinking factor 1)
- TSLIG3A (tRNA splicing ligase complex subunit 3A)
